Organism: Homo sapiens
Source: Rat Genome Database disease ontology annotations
Evidence codes: IAGP association of genotype and phenotype

Genes annotated directly (1):
- SUPT16H (SPT16 homolog, facilitates chromatin remodeling subunit): IAGP from ClinVar; IAGP from OMIM; IAGP from ClinVar PMID:25741868

Disease: neurodevelopmental disorder with dysmorphic facies and thin corpus callosum
An autosomal dominant intellectual developmental disorder characterized by global developmental delay, impaired intellectual development with poor or absent speech and language, dysmorphic facial features, and corpus callosum abnormalities that has material basis in heterozygous mutation in the SUPT16H gene on chromosome 14q11.2.
Identifier: DOID:0070469
Synonyms: NEDDFAC; SUPT16H-RELATED CONDITION
Parent terms: is a autosomal dominant intellectual developmental disorder; is a Facies; is a Agenesis of Corpus Callosum
